GOMF_PARACELLULAR_TIGHT_JUNCTION_CHANNEL_ACTIVITY
Mus musculus, MSigDB 2026.2.Mm, GO molecular function

paracellular tight junction channel activity

Exact source: GO:0160187

Members (7):
- Cldn10 (claudin 10)
- Cldn15 (claudin 15)
- Cldn16 (claudin 16)
- Cldn17 (claudin 17)
- Cldn19 (claudin 19)
- Cldn2 (claudin 2)
- Cldn8 (claudin 8)
